Disease: mitochondrial myopathy and ataxia
Species: Rattus norvegicus
Database: Rat Genome Database disease ontology annotations
Description: A mitochondrial DNA depletion syndrome characterized by cerebellar ataxia, congenital muscle involvement with histologic findings ranging from myopathic to dystrophic, and pigmentary retinopathy that has material basis in homozygous or compound heterozygous mutation in the MSTO1 gene on chromosome 1q22.
Identifier: DOID:0070750
Synonyms: mitochondrial myopathy-cerebellar ataxia-pigmentary retinopathy syndrome; MMYAT; MSTO1-related condition; MSTO1-related disorder
Parent terms: is a autosomal recessive disease; is a cerebellar ataxia; is a mitochondrial DNA depletion syndrome; is a mitochondrial myopathy
Evidence codes: ISO sequence orthology

Genes annotated directly (1):
- Msto1 (misato mitochondrial distribution and morphology regulator 1): ISO from OMIM; ISO from ClinVar PMID:16199547
